RNA 7-methylguanosine cap binding
Candidozyma auris, Gene Ontology annotations

Binding to a 7-methylguanosine group added cotranscriptionally to the 5' end of RNA molecules transcribed by polymerase II.

Identifier: GO:0000340
Synonyms: RNA m7G cap binding
Parent terms: is a RNA cap binding
Aspect: molecular function
Evidence codes: IEA electronic annotation

Genes annotated directly (2):
- B9J08_000719: enables, IEA
- B9J08_004069: enables, IEA
